# mitochondrial RNA processing

Organism: Drosophila melanogaster
Source: Gene Ontology annotations
Aspect: biological process
Evidence codes: IBA biological aspect of ancestor; IMP mutant phenotype

The conversion of a primary RNA molecule transcribed from a mitochondrial genome into one or more mature RNA molecules; occurs in the mitochondrion.

Genes annotated directly (1):
- Suv3 (Suv3 helicase): involved in, IMP PMID:26152302

Genes annotated directly: involved in, IBA (4):
CG13850, CG4619, CG31643, CG2124

Further genes annotated to more specific terms (21):
MTPAP, scu, CG2100, SLIRP1, Tcs4, bsf, RNaseZ, CG18528, CG32281, Pus1, rswl, PNPase, Nfs1, CG31381, CG6345, CG3021, angel, CG4610, CG7849, CG31759, mldr

Identifier: GO:0000963
Parent terms: is a RNA processing; is a mitochondrial gene expression; part of mitochondrial RNA metabolic process
Child terms with annotated genes: mitochondrial RNA 5'-end processing (3); mitochondrial RNA 3'-end processing (7); mitochondrial mRNA processing (3); mitochondrial tRNA processing (15); mitochondrial mRNA polyadenylation (3); mitochondrial polycistronic RNA processing (6)
